Relations of Homo sapiens MTNR1A in MSigDB transcription factor motif sets, through Pathway Commons

MTNR1A has its expression controlled by TCF3.